Gene list: TG(18:1(11Z)/16:0/18:3(9Z,12Z,15Z))[iso6]
Species: Homo sapiens
Database: Harmonizome dataset HMDB Metabolites of Enzymes
Link: http://www.hmdb.ca/metabolites/HMDB10440
Set type: metabolite
Association: protein-metabolite associations by manual literature curation
Measurement: association by literature curation

Genes (26):
- PNLIPRP3 (pancreatic lipase related protein 3)
- PNPLA2 (patatin like domain 2, triacylglycerol lipase)
- CES1 (carboxylesterase 1)
- MOGAT1 (monoacylglycerol O-acyltransferase 1)
- PLB1 (phospholipase B1)
- LIPG (lipase G, endothelial type)
- LIPF (lipase F, gastric type)
- APOC2 (apolipoprotein C2)
- MTTP (microsomal triglyceride transfer protein)
- PNPLA3 (patatin like domain 3, 1-acylglycerol-3-phosphate O-acyltransferase)
- PNLIPRP1 (pancreatic lipase related protein 1)
- MOGAT3 (monoacylglycerol O-acyltransferase 3)
- DGAT2 (diacylglycerol O-acyltransferase 2)
- LIPE (lipase E, hormone sensitive type)
- PLIN4 (perilipin 4)
- P4HB (prolyl 4-hydroxylase subunit beta)
- PNPLA4 (patatin like domain 4, phospholipase and triacylglycerol lipase)
- MGLL (monoglyceride lipase)
- PNLIP (pancreatic lipase)
- DGAT1 (diacylglycerol O-acyltransferase 1)
- PNLIPRP2 (pancreatic lipase related protein 2 (gene/pseudogene))
- LIPC (lipase C, hepatic type)
- LPL (lipoprotein lipase)
- CEL (carboxyl ester lipase)
- MOGAT2 (monoacylglycerol O-acyltransferase 2)
- GPAT3 (glycerol-3-phosphate acyltransferase 3)
